GO term: negative regulation of collagen catabolic process
Species: Rattus norvegicus
Database: Gene Ontology annotations
Description: Any process that decreases the rate, frequency or extent of collagen catabolism. Collagen catabolism is the proteolytic chemical reactions and pathways resulting in the breakdown of collagen in the extracellular matrix.
Identifier: GO:0010711
Synonyms: down regulation of collagen catabolic process; down-regulation of collagen catabolic process; downregulation of collagen catabolic process; negative regulation of collagen breakdown; negative regulation of collagen catabolism; negative regulation of collagen degradation
Parent terms: is a negative regulation of catabolic process; is a regulation of collagen catabolic process; is a negative regulation of collagen metabolic process
Regulates: negatively regulates collagen catabolic process
Aspect: biological process
Evidence codes: ISO sequence orthology

Genes annotated directly (1):
- Cst3 (cystatin C): involved in, ISO
